Relations of Homo sapiens NEDD4L in curated interaction databases, through Pathway Commons

NEDD4L interacts with AATF (IntAct/BioGRID) [PMID 21988832]; ABL1 (BioGRID) [PMID 19953087]; ABL2 (BioGRID) [PMID 19953087]; ACVR1B (BioGRID) [PMID 19953087]; ACY3 (BioGRID) [PMID 19664597]; ADAP2 (BioGRID) [PMID 19953087]; ADRM1 (BioGRID) [PMID 35831314]; AICDA (BioGRID) [PMID 19953087]; AKT1 (BioGRID) [PMID 34941261]; AKT3 (BioGRID) [PMID 19953087]; AMOT (IntAct/BioGRID) [PMID 19615732, 24981860, 25633977, 34284061]; AMOTL1 (BioGRID) [PMID 22558212, 33058421]; ANXA2 (BioGRID) [PMID 35977942]; APBB1 (BioGRID) [PMID 19381069]; APEX2 (BioGRID) [PMID 19953087]; ARHGDIA (IntAct/BioGRID/HPRD) [PMID 16169070]; ARRDC1 (IntAct/BioGRID) [PMID 26186194, 28514442, 33961781]; ARRDC3 (IntAct/BioGRID) [PMID 23236378, 28514442, 29416926, 32296183, 33961781]; ARRDC4 (IntAct/BioGRID) [PMID 23236378]; ATP1B1 (BioGRID) [PMID 19664597]; AURKC (BioGRID) [PMID 19953087]; BBX (BioGRID) [PMID 19953087]; BEST1 (BioGRID) [PMID 31036321]; BMPR1A (BioGRID) [PMID 19953087]; BRAF (BioGRID) [PMID 19953087, 31015455].
NEDD4L interacts with BRD4 (BioGRID) [PMID 33567268]; C7orf50 (BioGRID) [PMID 19953087]; CACNB1 (BioGRID) [PMID 19953087]; CAMK1D (BioGRID) [PMID 19953087]; CAV3 (BioGRID) [PMID 22879586]; CCDC22 (BioGRID) [PMID 33961781]; CCDC6 (BioGRID) [PMID 35831314]; CCDC8 (BioGRID) [PMID 24711643]; CCNF (BioGRID) [PMID 36114006]; CD274 (BioGRID) [PMID 35353342]; CDC34 (BioGRID) [PMID 22496338]; CDK3 (BioGRID) [PMID 19953087]; CDK5 (BioGRID) [PMID 19953087]; CERS2 (BioGRID) [PMID 33961781]; CFTR (IntAct) [PMID 26618866, 29924966, 36012204]; CLIC2 (BioGRID) [PMID 19953087]; CPNE1 (BioGRID) [PMID 34743202]; CRTC3 (BioGRID) [PMID 29505301]; CRYAB (BioGRID) [PMID 26961874]; CSRP2 (BioGRID) [PMID 32811647]; CTNNB1 (BioGRID) [PMID 34330894]; CUEDC1 (BioGRID) [PMID 19953087]; CYB561A3 (BioGRID) [PMID 23146885]; CYBRD1 (BioGRID) [PMID 19664597]; CYP26B1 (BioGRID) [PMID 19953087].
NEDD4L interacts with CYYR1 (BioGRID) [PMID 33961781]; DAPK3 (BioGRID) [PMID 19953087]; DAZAP2 (IntAct/BioGRID) [PMID 25416956, 32296183]; DCD (IntAct/BioGRID) [PMID 24981860]; DDX54 (BioGRID) [PMID 19953087]; DECR2 (BioGRID) [PMID 19953087]; DGCR2 (BioGRID) [PMID 33961781]; DLG3 (BioGRID) [PMID 33961781]; DMTN (BioGRID) [PMID 19953087]; DVL2 (BioGRID) [PMID 31340145, 36398662]; DYRK3 (BioGRID) [PMID 19953087]; EDEM3 (BioGRID) [PMID 28366632]; EFEMP2 (BioGRID) [PMID 19953087]; EFTUD2 (BioGRID) [PMID 28515276]; EGFR (BioGRID) [PMID 33762435]; ELAVL1 (BioGRID) [PMID 19322201]; ENTREP1 (IntAct/BioGRID) [PMID 26186194, 28514442, 33961781, 34927784]; ENTREP3 (IntAct/BioGRID) [PMID 26186194, 28514442, 33961781]; ERBB3 (BioGRID) [PMID 27793840]; FBXL15 (IntAct/BioGRID) [PMID 21572392]; FGF12 (BioGRID) [PMID 19953087]; FKBP3 (BioGRID) [PMID 19953087]; FOXO1 (BioGRID) [PMID 31844113]; GORAB (IntAct/BioGRID) [PMID 21988832]; GRB10 (BioGRID) [PMID 27146988, 27742835].
NEDD4L interacts with GRIA1 (BioGRID) [PMID 28212375]; H1-0 (BioGRID) [PMID 19953087]; H2AC1 (BioGRID) [PMID 32811647]; H2AX (BioGRID) [PMID 32811647]; HAVCR1 (BioGRID) [PMID 29742433]; HAX1 (BioGRID) [PMID 19664597]; HCN1 (BioGRID) [PMID 24451387]; HGS (BioGRID) [PMID 19953087, 20675381]; HNRNPH1 (BioGRID) [PMID 26760575]; HNRNPL (BioGRID) [PMID 28611215]; HSPA5 (BioGRID) [PMID 35802146]; IFRD2 (BioGRID) [PMID 19953087]; IKBKB (BioGRID) [PMID 18981174]; IL2RG (BioGRID) [PMID 27742835]; IL4R (BioGRID) [PMID 27742835]; IL6ST (BioGRID) [PMID 33769697]; ILDR1 (IntAct/BioGRID) [PMID 28514442, 33961781]; INSL4 (BioGRID) [PMID 11502596, 15140763]; JARID2 (BioGRID) [PMID 24831004]; KCNA3 (BioGRID) [PMID 27146988]; KCNAB1 (BioGRID) [PMID 19953087]; KCNAB2 (BioGRID) [PMID 19953087]; KCNAB3 (BioGRID) [PMID 19953087]; KCNB1 (BioGRID) [PMID 19953087]; KCNH2 (BioGRID) [PMID 22879586, 24688054].
NEDD4L interacts with KCNQ1 (BioGRID) [PMID 23529131, 26405101, 32173736]; KIAA1549 (BioGRID) [PMID 19953087, 31015455]; KIF14 (BioGRID) [PMID 31586073]; KIF3B (BioGRID) [PMID 19664597]; KIFC3 (BioGRID) [PMID 19953087]; KLF5 (BioGRID) [PMID 33961781]; LAPTM5 (IntAct/BioGRID/HPRD) [PMID 15231748, 33961781]; LDLRAD4 (IntAct/BioGRID) [PMID 26186194, 28514442, 33961781]; LITAF (IntAct/BioGRID) [PMID 25963657, 28514442, 33093176, 33961781]; LPAR1 (BioGRID) [PMID 27448760, 33847006]; LRP3 (BioGRID) [PMID 33961781]; LTF (BioGRID) [PMID 32811647]; LURAP1 (BioGRID) [PMID 33961781]; MAGEB1 (BioGRID) [PMID 19953087]; MAGI1 (IntAct) [PMID 28514442]; MAP1LC3A (IntAct/BioGRID) [PMID 35044719]; MAP2 (BioGRID) [PMID 19953087]; MAP3K2 (BioGRID) [PMID 19953087, 36161689]; MAP3K20 (BioGRID) [PMID 19953087]; MAP3K3 (BioGRID) [PMID 19953087]; MAP3K5 (BioGRID) [PMID 19953087]; MAPKAPK3 (BioGRID) [PMID 19953087]; MAPT (IntAct) [PMID 35063084]; MARCHF3 (BioGRID) [PMID 32614325]; MARK2 (BioGRID) [PMID 19953087].
NEDD4L interacts with MECOM (BioGRID) [PMID 19381069]; MED28 (IntAct/BioGRID) [PMID 16964398]; MERTK (BioGRID) [PMID 19953087]; MINK1 (BioGRID) [PMID 19953087]; MKRN2 (BioGRID) [PMID 32460013]; MOB3A (BioGRID) [PMID 19953087]; MOV10 (BioGRID) [PMID 22658674]; MRPL19 (BioGRID) [PMID 19953087]; MS4A10 (BioGRID) [PMID 33961781]; MT2A (BioGRID) [PMID 19664597]; NBR1 (BioGRID) [PMID 33545068]; NDFIP1 (BioGRID) [PMID 22213801]; NDFIP2 (BioGRID/HPRD) [PMID 12050153, 19953087, 33961781]; NEAT1 (BioGRID) [PMID 32140098]; NEDD4 (BioGRID) [PMID 33961781]; NF2 (BioGRID) [PMID 33058421]; NHP2 (BioGRID) [PMID 19953087]; NOTCH1 (BioGRID) [PMID 23886940]; NPC1 (BioGRID) [PMID 33144569]; NPC2 (BioGRID) [PMID 19664597]; NR3C1 (BioGRID) [PMID 9649342]; NSRP1 (BioGRID) [PMID 19953087]; NTRK1 (BioGRID/HPRD) [PMID 16701206, 19953087]; NUDT16L1 (BioGRID) [PMID 19953087]; OCLN (IntAct/BioGRID) [PMID 20504882, 28514442, 33961781].
NEDD4L interacts with OGG1 (BioGRID) [PMID 33282879]; ORAI1 (BioGRID) [PMID 35581745]; OTULINL (BioGRID) [PMID 31056421]; PBX1 (BioGRID) [PMID 19664597]; PHF8 (BioGRID) [PMID 36136271]; PIK3CA (BioGRID) [PMID 27339899, 36052751]; PINK1 (BioGRID) [PMID 32140098]; PIP4P2 (BioGRID) [PMID 19953087]; PKHD1 (BioGRID) [PMID 28798345]; PLEKHA4 (BioGRID) [PMID 31091453]; PMEPA1 (BioGRID) [PMID 33961781]; PRKN (BioGRID) [PMID 35256949, 35509820]; PRKX (BioGRID) [PMID 19953087]; PRR16 (BioGRID) [PMID 19953087]; PRRG1 (BioGRID) [PMID 19953087, 33961781]; PRRG2 (IntAct/BioGRID) [PMID 23873930]; PRRG3 (IntAct/BioGRID) [PMID 26186194, 28514442, 33961781]; PRRG4 (IntAct/BioGRID) [PMID 23873930, 33961781]; PSMD4 (BioGRID) [PMID 20542005]; PTBP1 (BioGRID) [PMID 35964538]; PTCH1 (BioGRID) [PMID 25092867]; PTGR3 (BioGRID) [PMID 19953087]; PTK2B (BioGRID) [PMID 27793840]; PYM1 (BioGRID) [PMID 19953087]; RAF1 (BioGRID) [PMID 19380724, 36244648].
NEDD4L interacts with RANBP10 (BioGRID) [PMID 19953087]; RAPGEF2 (IntAct) [PMID 21765395]; RASL10B (BioGRID) [PMID 19953087]; RASL11B (BioGRID) [PMID 19953087]; RHOB (BioGRID) [PMID 26949039]; RHOJ (BioGRID) [PMID 31871319]; RHOU (BioGRID) [PMID 31871319]; RNF11 (IntAct/BioGRID/HPRD) [PMID 15231748, 28292929]; RNF128 (BioGRID) [PMID 32614325]; RNF7 (BioGRID) [PMID 19953087]; ROBO3 (BioGRID) [PMID 19953087]; RPL30 (BioGRID) [PMID 19953087]; RPS6KB2 (BioGRID) [PMID 19953087]; SCAMP3 (HPRD) [PMID 19158374]; SCD (BioGRID) [PMID 19953087]; SCGB1D2 (BioGRID) [PMID 32811647]; SCN5A (BioGRID/HPRD) [PMID 15217910, 28296171, 31900993]; SCNN1A (BioGRID/HPRD) [PMID 11244092, 11802777, 12876068, 14556380, 15328345, 16416336 and 4 more]; SCNN1B (IntAct/BioGRID/HPRD) [PMID 11244092, 11802777, 12876068, 15328345, 15814530, 16416336 and 3 more]; SCNN1G (BioGRID/HPRD) [PMID 11244092, 11802777, 12876068, 15328345, 16416336, 16716084 and 1 more]; SENP2 (BioGRID) [PMID 19953087]; SERPINF1 (BioGRID) [PMID 19953087]; SFN (IntAct/BioGRID) [PMID 15778465, 34294877, 36931259]; SGK1 (BioGRID/HPRD) [PMID 12729930, 16006511, 16716084, 19917253, 20525693, 20730100 and 1 more]; SGK2 (BioGRID) [PMID 19953087].
NEDD4L interacts with SGK3 (BioGRID) [PMID 23589291]; SIVA1 (BioGRID) [PMID 19953087]; SLC11A2 (IntAct/DIP) [PMID 19706893]; SLC22A11 (BioGRID) [PMID 26740304, 30453017]; SLC22A6 (BioGRID) [PMID 28572241]; SLC22A8 (BioGRID) [PMID 26651153]; SLC31A1 (BioGRID) [PMID 34278744]; SLC7A7 (BioGRID) [PMID 19664597]; SLC9A3 (BioGRID) [PMID 24831004, 34823064]; SLIRP (BioGRID) [PMID 32811647]; SMAD2 (IntAct/BioGRID) [PMID 15231748, 15496141, 19917253, 26555259]; SMAD3 (IntAct/DIP/BioGRID) [PMID 15496141, 19917253, 22921829, 24071738, 26555259]; SMAD6 (BioGRID) [PMID 24850914]; SMAD7 (IntAct/DIP/BioGRID) [PMID 15496141, 19917253, 22773947, 22921829, 33961781]; SNCA (BioGRID) [PMID 24831002, 30021006, 36634849]; SP1 (BioGRID) [PMID 32724456]; SPAG8 (BioGRID) [PMID 19953087]; SPHK2 (BioGRID) [PMID 34305532]; SRMS (BioGRID) [PMID 19953087]; ST6GALNAC6 (BioGRID) [PMID 32140098]; STAC (BioGRID) [PMID 19953087]; STAT3 (BioGRID) [PMID 36618071]; STIP1 (IntAct) [PMID 15778465]; STK35 (BioGRID) [PMID 33117809]; STK40 (BioGRID) [PMID 19953087].
NEDD4L interacts with STOML2 (BioGRID) [PMID 32811647]; SUN2 (BioGRID) [PMID 33961781]; SURF6 (BioGRID) [PMID 33961781]; SUSD6 (IntAct/BioGRID) [PMID 26186194, 28514442, 33961781]; TAF1B (BioGRID) [PMID 19953087]; TARBP2 (BioGRID) [PMID 19953087]; TBC1D7 (BioGRID) [PMID 19953087]; TCEAL2 (BioGRID) [PMID 19953087]; TFRC (BioGRID) [PMID 35613689]; TGFB1I1 (BioGRID) [PMID 19953087]; TGOLN2 (BioGRID) [PMID 35696571]; TMA16 (BioGRID) [PMID 19953087]; TMED8 (BioGRID) [PMID 32811647]; TMEM101 (BioGRID) [PMID 33961781]; TMEM171 (IntAct/BioGRID) [PMID 26186194, 28514442, 33961781]; TMEM174 (BioGRID) [PMID 33961781]; TMEM252 (BioGRID) [PMID 33961781]; TMEM255A (BioGRID) [PMID 33961781]; TMEM51 (IntAct/BioGRID) [PMID 26186194, 28514442, 33961781]; TMEM52B (IntAct/BioGRID) [PMID 26186194, 28514442, 33961781]; TMEM92 (IntAct/BioGRID) [PMID 26186194, 28514442, 33961781]; TNFAIP3 (IntAct/BioGRID) [PMID 28514442, 33961781]; TNFRSF19 (IntAct/BioGRID) [PMID 28514442]; TNK2 (BioGRID) [PMID 19144635, 23686771]; TOLLIP (IntAct/BioGRID) [PMID 21903422].
NEDD4L interacts with TRAF3 (BioGRID) [PMID 33608556]; TRIM13 (BioGRID) [PMID 32614325]; TRIM25 (BioGRID) [PMID 29117863]; TRIM37 (BioGRID) [PMID 32916597]; TRIM41 (BioGRID) [PMID 19953087]; TRIM67 (BioGRID) [PMID 36215168]; TSC22D3 (BioGRID) [PMID 19380724]; TTYH2 (HPRD) [PMID 18577513]; TTYH3 (HPRD) [PMID 18577513]; UBAC1 (BioGRID) [PMID 19953087]; UBC (IntAct/BioGRID) [PMID 19343052, 20064473, 22496338, 23644597, 25752577, 28461335 and 1 more]; UBE2D1 (BioGRID) [PMID 9575161, 21396940, 24071738, 28972136, 33282879, 33769697]; UBE2D2 (BioGRID) [PMID 19953087, 20064473, 20542005, 22496338, 23695783, 27182664 and 5 more]; UBE2D3 (BioGRID) [PMID 23644597, 23695783, 27339899, 28972136, 30021006, 33282879]; UBE2E1 (BioGRID/HPRD) [PMID 8576257, 28972136, 33282879]; UBE2E2 (BioGRID) [PMID 28972136]; UBE2E3 (BioGRID) [PMID 22496338, 23695783, 28972136]; UBE2J2 (BioGRID) [PMID 22496338]; UBE2K (BioGRID) [PMID 17429078, 22496338]; UBE2L3 (BioGRID/HPRD) [PMID 8576257, 9575161, 18498246, 23695783, 25527291, 25752577 and 6 more]; UBE2L6 (BioGRID) [PMID 28972136]; UBE2N (BioGRID) [PMID 24071738]; ULK1 (BioGRID) [PMID 27932573, 31959741, 35607322, 35670107]; USP7 (BioGRID) [PMID 33106424]; VDAC2 (BioGRID) [PMID 19953087].
NEDD4L interacts with VIRMA (BioGRID) [PMID 29507755]; WBP1 (IntAct/BioGRID) [PMID 26186194, 28514442, 33961781]; WBP2 (BioGRID) [PMID 19953087, 27182664, 27578003]; WNK1 (IntAct/BioGRID) [PMID 20525693, 20936779, 26241057]; WNK3 (BioGRID) [PMID 24920754]; WNK4 (BioGRID) [PMID 20525693]; WNT3 (BioGRID) [PMID 36597142]; XIRP2 (BioGRID) [PMID 33961781]; XPO1 (BioGRID) [PMID 26673895]; YME1L1 (BioGRID) [PMID 32811647]; YWHAB (IntAct/BioGRID) [PMID 20338996, 34294877, 36931259]; YWHAE (IntAct/BioGRID) [PMID 31980649, 34294877, 35271311, 36931259]; YWHAG (IntAct/BioGRID) [PMID 20936779, 28514442, 33961781, 34294877, 36931259]; YWHAH (IntAct/BioGRID) [PMID 15677482, 16716084, 28514442, 33961781, 34294877, 36931259]; YWHAQ (IntAct/BioGRID) [PMID 21900244, 23444366, 34294877, 36931259]; YWHAZ (IntAct/BioGRID) [PMID 15161933, 20936779, 34294877, 35271311, 36931259]; YY1 (BioGRID) [PMID 19953087]; ZC3HAV1L (BioGRID) [PMID 19953087]; ZDHHC3 (BioGRID) [PMID 19953087].
NEDD4L is in a complex with NDFIP1 (CORUM) [PMID 19706893]; SLC11A2 (CORUM) [PMID 19706893].